Organism: Homo sapiens
Source: MSigDB 2026.2.Hs, BioCarta pathways

Members (21):
TAF1 HSP90AA1 MAPK8 GADD45A BAX ATM NFKBIB MDM2 HIF1A TP53 HSPA1A CDKN1A FHL2 ABCB1 NQO1 DNAJB1 IGFBP3 RPA1 AKT1 HIC1 EP300

Gene list: BIOCARTA_P53HYPOXIA_PATHWAY
Hypoxia and p53 in the Cardiovascular system. Hypoxic stress, like DNA damage, induces p53 protein accumulation and p53-dependent apoptosis in oncogenically transformed cells. Unlike DNA damage, hypoxia does not induce p53-dependent cell cycle arrest, suggesting that p53 activity is differentially regulated by these two stresses. Hypoxia induces p53 protein accumulation, but in contrast to DNA damage, hypoxia fails to induce endogenous downstream p53 effector mRNAs and proteins, such as p21, Bax, CIP1, WAF1 etc. Hypoxia does not inhibit the induction of p53 target genes by ionizing radiation, indicating that p53-dependent transactivation requires a DNA damage-inducible signal that is lacking under hypoxic treatment alone. The phosphatidylinositol 3-OH-kinase-Akt pathway inhibits p53-mediated transcription and apoptosis. Mdm2, a ubiquitin ligase for p53, plays a central role in regulation of the stability of p53 and serves as a good substrate for Akt. Mdm-2 targets the p53 tumor suppressor for ubiquitin-dependent degradation by the proteasome, but, in addition, the p53 transcription factor induces Mdm-2, thus, establishing a feedback loop. Hypoxia or DNA damage by abrogating binding of HIF-1 with VHL and p53 with Mdm-2, respectively, leads to stabilization and accumulation transcriptionally active HIF-1 and p53. At the molecular level, DNA damage induces the interaction of p53 with the transcriptional activator p300 as well as with the transcriptional corepressor mSin3A. In contrast, hypoxia primarily induces an interaction of p53 with mSin3A, but not with p300.
